Organism: Mus musculus
Source: Mouse Genome Informatics, Mammalian Phenotype annotations of single-gene genotypes

Genes whose perturbation gives this phenotype (1):
- Xirp1 (xin actin-binding repeat containing 1): Xirp1<tm1Dofr>/Xirp1<tm1Dofr> PMID:19843512

Phenotype: shortened HV interval
decrease in the length of time from the initial deflection of the His bundle (H) potential and the onset of ventricular activity
Identifier: MP:0010554
Synonyms: decreased HV interval; reduced HV interval; shortened H-V interval
Parent terms: is a abnormal HV interval
